Gene list: 12874028-Table1
Species: Homo sapiens
Database: Harmonizome dataset GeneSigDB Published Gene Signatures
Study: PMID:12874028
Link: http://genesigdb.org/genesigdb/signaturedetail.jsp?signatureId=12874028-Table1
Set type: PubMedID
Association: gene-PubMedID associations by PubMedID of publication reporting gene signature
Measurement: association by data aggregation

Genes (95):
ARL6IP1 BARD1 BIRC2 BRCA1 CCNA2 CCNB1 CCNF CDC20 CDC25C CDC7 CDK1 CDKN3 CENPA CENPE CENPF CHAF1A CKAP5 CKS1B CKS2 CSE1L DDX39A DHFR DLGAP5 DNMT1 DUT
E2F1 EZH2 FOXM1 GABPB1 GINS1 H2AX H2AZ1 H3-3B HMGB2 HMMR HNRNPA1 HNRNPA2B1 ITGB3BP KIF11 KIF14 KIF20B KIF23 KIF2C KPNA2 LMNB1 MCAM MCM3 MCM4 MCM5 MCM7
MELK MKI67 MLH1 MTHFD1 MYBL1 MYBL2 NCAPD2 NCAPH NEK2 NR4A1 NUP153 PCLAF PCNA PLK1 PLK4 POLA2 PRIM1 PRKDC PSIP1 PSMC3IP RAD21 RB1 RBBP7 RCC1 RFC3
RFC4 RPA3 RPL39L RRM1 RRM2 SMC1A STMN1 TK1 TMEM97 TOP2A TOPBP1 TRIP13 TROAP TTK TUBA4A TUBB TUBG1 UBE2C UBE2S YWHAH
